Organism: Homo sapiens
Source: Harmonizome dataset GeneRIF Biological Term Annotations
Set type: biological term
Association: gene-biological term associations from literature-supported statements describing functions of genes
Measurement: association by literature curation

Genes (182):
ABCC6, ABO, ACKR3, ACVR1B, ADIPOQ, ADORA2A, ADRA2A, AFP, AGT, ALB, ALOXE3, APEX1, APOA1, APOE, APP, AR, ATR, BAK1, BCL2L11, BLM, BMP2, C3, C5AR1, CASP3, CCL22,
CCNE1, CD14, CD1D, CDC42, CFI, CGB3, CIB1, CKAP4, CLP1, CMKLR2, CNR1, CNR2, CREB1, CRIPTO, CRYAB, CSNK1E, CTNNB1, CXCR4, CYP11B1, CYP11B2, DEFB106A, EDN1, EGFR, ELN, ERCC1,
ESR1, ESRRA, F10, F12, F2, F3, F8, FADS2, FCER1A, FEN1, FFAR4, FGF1, FUT2, G6PC2, GABARAP, GADD45A, GH1, GPER1, GSN, HAMP, HAS1, HMGCR, HSPA1B, ID1, IGF1,
IL13, IL2, INSL3, ITGA2B, KCTD15, KLK6, KRT6A, LYZ, MAML1, MAP2K1, MAP2K2, MAPK1, MBTPS1, MGAT3, MGAT5, MIR143, MIR145, MIR29A, MMP2, MMP9, MTOR, MUS81, MYC, NAMPT, NAPRT,
NCAM1, NMD3, NR1H2, NR1H3, NR1H4, NR3C1, NR5A1, NR5A2, PAPPA, PCSK1, PDGFB, PGR, PIK3CA, PLA2G2A, PLAT, PLAU, PNKP, POLQ, POLRMT, PPARA, PPARG, PRKCE, PRRC2A, PSEN1, PTAFR,
PTEN, PTN, RAD23A, RAD54B, RARRES2, RECQL5, RIGI, RNASEL, RORA, RPA1, RPS6, RXFP2, RXRA, SAE1, SCNN1G, SEC16B, SEC23A, SEC24C, SELPLG, SERPINE1, SH2B1, SIGLEC8, SLC12A2, SLC28A2, SLC31A1,
SLC6A4, SMARCA4, SMN2, SNCA, SOD1, SOX9, SPHK1, SREBF1, ST8SIA2, STAR, TEK, TFF1, TIMP2, TLR4, TLR9, TNF, TNFRSF10B, TNFRSF1A, TNNI3, TP53, TRD, TRG, TRPM7, UBA2, UCHL1,
VCAN, VWF, WRN, WWOX, XPO1, XRCC1, YWHAZ

Set: synthetic
